# LINC02485

Organism: Homo sapiens
Source: Enrichr library lncHUB lncRNA Co-Expression
Set type: genes whose expression correlates most with the named gene across public RNA-seq samples
Resource: https://amp.pharm.mssm.edu/lnchub/

Genes (100):
- MMP14 (matrix metallopeptidase 14)
- SYT13 (synaptotagmin 13)
- COL6A3 (collagen type VI alpha 3 chain)
- AP5Z1 (adaptor related protein complex 5 subunit zeta 1)
- TRIB3 (tribbles pseudokinase 3)
- OR2M3 (olfactory receptor family 2 subfamily M member 3)
- AADACL4 (arylacetamide deacetylase like 4)
- ERFE (erythroferrone)
- ISLR (immunoglobulin superfamily containing leucine rich repeat)
- FKBP14 (FKBP prolyl isomerase 14)
- ANKRD49 (ankyrin repeat domain 49)
- UNC93B1 (unc-93B1 regulator of TLR signaling)
- VEGFD (vascular endothelial growth factor D)
- GBA1 (glucosylceramidase beta 1)
- CAPN6 (calpain 6)
- UBTD2 (ubiquitin domain containing 2)
- ZDHHC1 (zDHHC palmitoyltransferase 1)
- HSPA9 (heat shock protein family A (Hsp70) member 9)
- KDM2A (lysine demethylase 2A)
- CEACAM16 (CEA cell adhesion molecule 16, tectorial membrane component)
- SH3PXD2B (SH3 and PX domains 2B)
- PTGFR (prostaglandin F receptor)
- KATNAL2 (katanin catalytic subunit A1 like 2)
- PLEKHA8 (pleckstrin homology domain containing A8)
- TMEM225 (transmembrane protein 225)
- ARK2N (arkadia (RNF111) N-terminal like PKA signaling regulator 2N)
- DDIT3 (DNA damage inducible transcript 3)
- TCEA1 (transcription elongation factor A1)
- LRP6 (LDL receptor related protein 6)
- PIP4P2 (phosphatidylinositol-4,5-bisphosphate 4-phosphatase 2)
- EDA (ectodysplasin A)
- SERPINF1 (serpin family F member 1)
- MXRA8 (matrix remodeling associated 8)
- RP9 (RP9 pre-mRNA splicing factor)
- NOX3 (NADPH oxidase 3)
- LRRC17 (leucine rich repeat containing 17)
- NAV3 (neuron navigator 3)
- LONP1 (lon peptidase 1, mitochondrial)
- CCN3 (cellular communication network factor 3)
- NT5DC4 (5'-nucleotidase domain containing 4)
- FLCN (folliculin)
- GTPBP2 (GTP binding protein 2)
- SSH3 (slingshot protein phosphatase 3)
- COL14A1 (collagen type XIV alpha 1 chain)
- DUSP15 (dual specificity phosphatase 15)
- LARGE2 (LARGE xylosyl- and glucuronyltransferase 2)
- KCTD19 (potassium channel tetramerization domain containing 19)
- ISCU (iron-sulfur cluster assembly enzyme)
- ANKRD13D (ankyrin repeat domain 13D)
- CCPG1 (cell cycle progression 1)
- FAM9C (family with sequence similarity 9 member C)
- C1QTNF2 (C1q and TNF related 2)
- COL15A1 (collagen type XV alpha 1 chain)
- MFAP4 (microfibril associated protein 4)
- JAZF1 (JAZF zinc finger 1)
- MAPK7 (mitogen-activated protein kinase 7)
- DIRC1 (disrupted in renal carcinoma 1)
- CILP (cartilage intermediate layer protein)
- LPAR1 (lysophosphatidic acid receptor 1)
- LY96 (lymphocyte antigen 96)
- AARS1 (alanyl-tRNA synthetase 1)
- XKR3 (XK related 3)
- C18ORF21
- ITM2A (integral membrane protein 2A)
- XPOT (exportin for tRNA)
- OR10S1 (olfactory receptor family 10 subfamily S member 1)
- POLD4 (DNA polymerase delta 4, accessory subunit)
- PCOLCE (procollagen C-endopeptidase enhancer)
- IHO1 (interactor of HORMAD1 1)
- OR2M4 (olfactory receptor family 2 subfamily M member 4)
- ZBED5 (zinc finger BED-type containing 5)
- OR56A1 (olfactory receptor family 56 subfamily A member 1)
- TMEM119 (transmembrane protein 119)
- MARS1 (methionyl-tRNA synthetase 1)
- IER3IP1 (immediate early response 3 interacting protein 1)
- ELOA2 (elongin A2)
- SESN2 (sestrin 2)
- PIAS2 (protein inhibitor of activated STAT 2)
- CD248 (CD248 molecule)
- LARP6 (La ribonucleoprotein 6, translational regulator)
- SLC39A13 (solute carrier family 39 member 13)
- MOGAT1 (monoacylglycerol O-acyltransferase 1)
- RNF187 (ring finger protein 187)
- SLC38A7 (solute carrier family 38 member 7)
- DEFB106A (defensin beta 106A)
- GARS1 (glycyl-tRNA synthetase 1)
- RAB3IL1 (RAB3A interacting protein like 1)
- CMKLR2 (chemerin chemokine-like receptor 2)
- SYNGR4 (synaptogyrin 4)
- CPXCR1 (CPX chromosome region candidate 1)
- TAS2R14 (taste 2 receptor member 14)
- CTSA (cathepsin A)
- IGF2 (insulin like growth factor 2)
- GPX8 (glutathione peroxidase 8 (putative))
- SPATS1 (spermatogenesis associated serine rich 1)
- FKBP9 (FKBP prolyl isomerase 9)
- KRT12 (keratin 12)
- SLC35G4 (solute carrier family 35 member G4)
- PEX16 (peroxisomal biogenesis factor 16)
- RDH8 (retinol dehydrogenase 8)
